Organism: Sus scrofa
Source: Gene Ontology annotations
Aspect: biological process
Evidence codes: IEA electronic annotation

Genes annotated directly (1):
- BUB1 (BUB1 mitotic checkpoint serine/threonine kinase): involved in, IEA

GO term: positive regulation of maintenance of mitotic sister chromatid cohesion, centromeric
Any process that activates or increases the frequency, rate or extent of maintenance of mitotic sister chromatid cohesion in the centromeric region.
Identifier: GO:2000720
Synonyms: positive regulation of maintenance of centromeric mitotic sister chromatin cohesion; positive regulation of maintenance of mitotic sister chromatin cohesion at centromere; positive regulation of maintenance of sister chromatin cohesion at centromere at mitosis
Parent terms: is a positive regulation of maintenance of mitotic sister chromatid cohesion; is a regulation of maintenance of mitotic sister chromatid cohesion, centromeric
Regulates: positively regulates maintenance of mitotic sister chromatid cohesion, centromeric
